# glucagon secreting cell

Organism: Danio rerio
Source: FishEnrichr library Phenotype GeneRIF Predicted zscore
Set type: genes predicted for the term from their co-expression with genes already linked to it

Genes (55):
abrab, aicda, atp6ap2, avpr1ab, cc2d2a, cdx1b, cnr1, cobl, cxcr2, cyp19a1a, cyp21a2, draxina, emx3, fgf1a, fgf23, fgf5, gdnfa, ghsra, hcrt, hsp70.3, hsp90aa1.2, ifng1r, kcnip3b, ldb2a, lmo4b,
lmx1bb, LOC101883726, mul2, nes, notum2, npas4a, npas4l, nr5a1a, nrarpb, olfm1a, opn4xb, paqr7b, pax3b, pcdh15a, plxnb2b, pth4, rdh1, reep6, rxfp1, scube1, sim1a, soat2, tafazzin, tbx15, tbx16l,
tnni1a, unc5b, zdhhc16a, zic1, zic2a
